# epidermal stem cell

Organism: Danio rerio
Source: ZFIN single-gene phenotypes, by affected structure or process
Aspect: zebrafish anatomy

A stem cell that gives rise to several epidermal cell types, including ionocytes and keratinocytes.

Genes whose perturbation gives this phenotype (2):
- trpv4 (transient receptor potential cation channel, subfamily V, member 4): (decreased accumulation yolk syncytial layer integument) AB + MO3-trpv4 ZDB-PUB-200225-21; (decreased amount) AB + MO3-trpv4 ZDB-PUB-200225-21
- mafba (MAF bZIP transcription factor Ba): (cell population proliferation decreased rate) mafba<hzu17/hzu17> ZDB-PUB-211129-55; (decreased amount) mafba<hzu17/hzu17> ZDB-PUB-211129-55; (apoptotic process decreased rate) mafba<hzu17/hzu17> ZDB-PUB-211129-55

Identifier: ZFA:0007122
Parent terms: is a multi fate stem cell
